# dendrite extension

Organism: Mus musculus
Source: Gene Ontology annotations
Aspect: biological process
Evidence codes: IBA biological aspect of ancestor; IDA direct assay; IEA electronic annotation; IMP mutant phenotype; ISO sequence orthology

Long distance growth of a single dendrite involved in cellular development.

Genes annotated directly (12):
- Ccdc134 (coiled-coil domain containing 134): acts upstream of or within, IMP (occurs in Purkinje cell) PMID:34382738
- Llph (LLP homolog, long-term synaptic facilitation (Aplysia)): involved in, IMP PMID:26961175; IBA
- Tmem108 (transmembrane protein 108): involved in, IMP PMID:21849472; IMP PMID:27605705; IBA
- Stk11 (serine/threonine kinase 11): acts upstream of or within, IMP PMID:24367100
- Auts2 (autism susceptibility candidate 2): involved in, IMP PMID:25533347
- Cdkl3 (cyclin dependent kinase like 3): acts upstream of or within, IMP PMID:20347982; ISO | involved in, IBA; IEA
- Sh3gl2 (SH3-domain GRB2-like 2): involved in, IMP PMID:21849472
- Cyfip2 (cytoplasmic FMR1 interacting protein 2): involved in, IMP PMID:27605705
- Bdnf (brain derived neurotrophic factor): acts upstream of or within, IDA PMID:24035762
- Wasf1 (WASP family, member 1): involved in, IMP PMID:27605705
- Cyfip1 (cytoplasmic FMR1 interacting protein 1): involved in, IMP PMID:27605705
- Slc9a6 (solute carrier family 9 (sodium/hydrogen exchanger), member 6): acts upstream of or within, ISO PMID:24035762

Identifier: GO:0097484
Parent terms: is a neuron projection extension
